# pyrimidine metabolism

Organism: Homo sapiens
Source: Harmonizome dataset KEGG Pathways
Set type: pathway
Association: protein-pathway associations from curated pathways
Measurement: association by literature curation

Genes (84):
TXNRD2, POLE2, POLD4, CDA, POLR1D, DTYMK, POLR3H, UCK2, POLE3, POLR1A, TK1, POLR2E, PRIM1, POLR2C, NT5C1B, POLA1, RFC5, NME6, PNPT1, UPRT, NME7, NME2, UMPS, NME1, POLR3G,
POLR2F, CANT1, UPB1, CTPS2, NT5C1A, DPYD, DUT, POLA2, NT5C2, AK3, POLR2K, POLD2, TK2, POLD3, POLR3A, POLR2D, ENTPD1, DCK, NT5E, POLR1H, POLR2B, POLR1C, ENTPD3, POLE4, DCTD,
POLR2G, ENTPD6, AICDA, NUDT2, ITPA, POLR2J, RRM2, ENTPD4, ENTPD8, ENTPD5, POLD1, POLR2I, TYMS, POLR3GL, POLR2H, POLR2A, TXNRD1, POLR1B, POLR3B, CAD, NT5M, DHODH, UPP2, UPP1, RRM2B,
POLR3K, DPYS, POLE, RRM1, UCK1, POLR2L, PRIM2, NME4, NT5C

Link: http://www.genome.jp/kegg/pathway/hsa/hsa00240.html
